foxo1a
Homo sapiens, Harmonizome dataset GeneRIF Biological Term Annotations

Set type: biological term
Association: gene-biological term associations from literature-supported statements describing functions of genes
Measurement: association by literature curation

Genes (15):
FOXC1, FOXO3, HOXA10, PRL, TXNIP, FSHR, ANGPT2, FOXO1, CAV1, IGFBP1, HOXA11, PRKAB1, PAX3, COL1A1, GAS6
